# PMC3147552__F8

Organism: Homo sapiens
Source: Harmonizome dataset PFOCR Pathway Figure Associations 2023
Set type: pathway

Schematic overview of IDO induction by H (Pathway Figure Optical Character Recognition, )

Genes (8):
IRF9, TLR4, STAT2, TYK2, STAT1, JAK1, MYD88, IRF3

Study: PMC3147552
Link: https://pfocr.wikipathways.org/figures/PMC3147552__F8.html
